RXRB (retinoid X receptor beta)
Homo sapiens, ChEA3 tissue library, breast

Content: genes co-expressed with the factor in samples of this tissue

Co-expressed genes (300):
TMEM238L, USP17L14P, MST1P2, USP17L6P, RP11-811I15.1, FRMPD2B, RPL7P22, TRIL, LDB1, RP11-23B5.2, SPEM1, IFNWP4, RP11-537H15.4, AC018735.1, OR2AQ1P, LL22NC03-84E4.11, SPEM2, PNPLA1, RP11-46P12.1, POLR3GP2, AC005154.7, OR10AA1P, FAM90A22, IGHEP1, RP11-56P9.6,
NKX2-4, RPS12P21, STRADBP1, RP11-446H18.1, HIGD1AP17, POU4F3, AK6P1, RP11-567B20.1, RP11-344A7.1, RP11-46D6.5, KRT18P38, RP11-301G19.2, RP11-61K20.1, CTD-2037K23.1, AC017081.2, PSORS1C1, XRCC6P5, PSORS1C2, RP11-191H23.1, RP11-46D6.4, CLEC4GP1, USP17L8, ERG, RP11-72M10.4, LRRC74A,
TMUB2, PFN1P12, MADCAM1, ZNF660, TUBB1P1, GSTA11P, MST1L, HMGB3P2, OR5BJ1P, SPZ1, DUX4L32, RP11-384D10.1, RP11-272G22.3, FAM90A4P, CTBP2P4, RP11-393N4.1, EIF4E1B, MTCP1, RP11-362I1.2, SAPCD2P3, UGT3A1, STX1A, RP11-81B10.2, RP11-211A18.1, MED15,
RP11-586E1.1, RP3-422G23.4, AP000721.4, BST1, OR13K1P, CLUH, AADACL3, TUBB8P11, SUN3, OR7E111P, NDST2, TP53TG5, CTC-360J11.7, SLC1A7, HSPA12A, CTD-2126E3.5, RP11-485B17.10, RPL7P12, GLB1L, HCAR2, POMGNT1, SLC35F4, IGKV1OR1-1, USP17L11, BRCC3P1,
CTD-2530H12.5, RP1-95L4.3, MAGOH2P, LCE1A, OXCT2, AFAP1, USP17L15, PRPF38AP1, TMEM72, CRAT, GJB6, MST1, NLGN2, OR7E155P, CPQ, NEXMIF, CH17-13I23.2, OR4C48P, MAP1LC3C, FRMPD3, KB-1027C11.4, NF1P8, USP17L17, RP11-622O11.5, RP11-432M8.12,
USP17L16P, AC073465.1, RP3-336K20__B.2, AC019109.1, RPL21P104, RUNX3, FRMPD2, RP11-67P15.1, THSD7B, ARMH3, RP1-40G4P.1, RP11-432M8.5, RP11-59E19.3, POLR3K, FAM90A24, PASK, C11orf68, PFN1P4, PRELID3A, SYT15, RP11-321E2.2, IZUMO2, RP11-1281K21.3, USP17L9P, RP11-597D13.7,
RP11-687F6.4, HSD17B1, TJAP1, RYR3, RP11-250H24.6, KYNUP2, TUBB8P6, TAF3, RP11-359B20.1, ABC7-42404400C24.1, TUBB4AP1, TUBB3P1, SLC13A3, DUX4L46, SCIMP, SLC60A2, MPPE1P1, AC009487.6, PFN1P3, NF1P6, MLECP1, PSMB3P2, RLN3, TLL2, OTUD4P1,
CPNE6, CEACAM20, RP11-62H7.2, HMGB1P39, ZNF843, C5orf47, RP3-389A20.2, RPL3P11, OR10AK1P, WFDC3, USP17L7, GOLGA8VP, RP11-134E15.1, BUD23, ARHGAP42P4, BAG6, NKAIN3, USP17L10, LHX9, RP11-166N6.3, MROH8, SLC17A4, CHST5, KCNAB2, ZNF76,
AC012078.2, SLC51B, AC130360.8, ARPIN, FAM90A10, RP11-432M8.9, LTK, POLM, RP1-273G13.1, OR7E108P, PNOC, SYT6, FAM90A2P, ZNF473, LRRC37A5P, MIIP, RP11-472B18.1, RP11-29O6.2, KARS1P2, AGMO, ADAMTS7P4, TUBB4B, KRT18P16, PHF1, CCHCR1,
CAPN10, TMEM239, ABCD4, BTN2A1, RP11-505K9.4, TUBB8P10, LINC03041, RP4-756H11.5, ABCF3, RP4-801G22.3, RP11-640M9.4, KANSL3, RP11-501C14.9, GS1-124K5.12, FAM90A26, USP17L2, DPH1, CTD-2006C1.13, FAM90A9, AC002310.10, COQ6, RING1, CALHM1, STPG3, FOSB,
TCP11X3P, NICN1, NUTF2P5, SLC25A6P4, ARHGAP27, FAM90A12, VNN3P, CRYBB3, TUBB8P5, RP11-106M3.5, GAPDHP37, IGHV1-17, RAC2, NRG2, HOGA1, ASS1P4, IGKV1OR2-118, RP11-561C5.7, CH17-223I5.7, RP11-498M14.2, RP11-534P19.1, RTEL1P1, PLA2G2E, LA16C-349E11.1, GCM2,
MTCH1, SNX18P24, SIGLEC29P, TUBB8P4, TUBB8P3, OR1X5P, CH17-60O17.11, IGHVII-44-2D, SHANK1, LYPLA2P1, SAPCD2P1, RP11-331H2.4, LY6G5B, CTD-2503O16.3, CH17-223I5.1, MTND1P33, PRELID3BP2, RP11-356O22.4, FOXD2, MAK, RPL23P11, USP17L20, RP11-684B20.1, AK8, MEF2B
